negative regulation of phospholipid efflux
Mus musculus, Gene Ontology annotations

Any process that stops, prevents or reduces the frequency, rate or extent of phospholipid efflux.

Identifier: GO:1902999
Synonyms: down regulation of phospholipid efflux; down regulation of phospholipid export; down-regulation of phospholipid efflux; down-regulation of phospholipid export; downregulation of phospholipid efflux; downregulation of phospholipid export
Parent terms: is a regulation of phospholipid efflux; is a negative regulation of phospholipid transport
Regulates: negatively regulates phospholipid efflux
Aspect: biological process
Evidence codes: ISO sequence orthology

Genes annotated directly (1):
- Apoe (apolipoprotein E): involved in, ISO
